sarcoplasmic reticulum membrane
Homo sapiens, Harmonizome dataset GO Cellular Component Annotations 2015

The lipid bilayer surrounding the sarcoplasmic reticulum. (Gene Ontology, GO_0033017)

Link: http://amigo.geneontology.org/amigo/term/GO:0033017
Set type: cellular component

Genes (36):
- AKAP6 (A-kinase anchoring protein 6)
- ART1 (ADP-ribosyltransferase 1)
- ASPH (aspartate beta-hydroxylase)
- ATP2A1 (ATPase sarcoplasmic/endoplasmic reticulum Ca2+ transporting 1)
- ATP2A2 (ATPase sarcoplasmic/endoplasmic reticulum Ca2+ transporting 2)
- ATP2A3 (ATPase sarcoplasmic/endoplasmic reticulum Ca2+ transporting 3)
- CAMK2B (calcium/calmodulin dependent protein kinase II beta)
- CAMK2D (calcium/calmodulin dependent protein kinase II delta)
- CAMK2G (calcium/calmodulin dependent protein kinase II gamma)
- CASQ1 (calsequestrin 1)
- CASQ2 (calsequestrin 2)
- CHERP (calcium homeostasis endoplasmic reticulum protein)
- DHRS7C (dehydrogenase/reductase 7C)
- DMPK (DM1 protein kinase)
- FKBP1A (FKBP prolyl isomerase 1A)
- FKBP1B (FKBP prolyl isomerase 1B)
- HRC (histidine rich calcium binding protein)
- ITPR2 (inositol 1,4,5-trisphosphate receptor type 2)
- JPH1 (junctophilin 1)
- JPH2 (junctophilin 2)
- JPH3 (junctophilin 3)
- JPH4 (junctophilin 4)
- JSRP1 (junctional sarcoplasmic reticulum protein 1)
- KLHL41 (kelch like family member 41)
- NOS1AP (nitric oxide synthase 1 adaptor protein)
- PLN (phospholamban)
- RYR1 (ryanodine receptor 1)
- RYR2 (ryanodine receptor 2)
- RYR3 (ryanodine receptor 3)
- SLN (sarcolipin)
- SRI (sorcin)
- SYNE2 (spectrin repeat containing nuclear envelope protein 2)
- TMEM109 (transmembrane protein 109)
- TMEM38A (transmembrane protein 38A)
- TMEM38B (transmembrane protein 38B)
- TRDN (triadin)
